microRNA set: ATF4P4
Species: Homo sapiens
Database: miEAA, NPInter precursor

microRNAs (2):
- hsa-mir-181c
- hsa-mir-181d
